Organism: Homo sapiens
Source: Probes & Drugs

Targets (7):
- KCNT1 (potassium sodium-activated channel subfamily T member 1): blocker; biochemical pActivity 7.4; cellular pActivity 7.4
- KCNMB1 (potassium calcium-activated channel subfamily M regulatory beta subunit 1): biochemical pActivity 4.88
- SCN5A (sodium voltage-gated channel alpha subunit 5): biochemical pActivity 4.38
- CACNA1C (calcium voltage-gated channel subunit alpha1 C): biochemical pActivity 4.97
- KCNH2 (potassium voltage-gated channel subfamily H member 2): biochemical pActivity 4.92
- KCNT2 (potassium sodium-activated channel subfamily T member 2): biochemical pActivity 4.79
- KCNQ1 (potassium voltage-gated channel subfamily Q member 1): biochemical pActivity 4.73

Compound: PRX-2904
